# Folate biosynthesis

Organism: Caenorhabditis elegans
Source: WormEnrichr library KEGG 2019
Set type: genes taking part in a curated pathway

Genes (14):
cat-2, cat-4, dhfr-1, F25B5.6, F49H6.5, moc-1, moc-5, mocs-1, nmrk-1, pah-1, pcbd-1, ptps-1, qdpr-1, Y39G8B.1
